# IRAK 1-4 Inhibitor 1

Organism: Homo sapiens
Source: DSigDB
Evidence: kinase inhibitor profiling, MRC panel

Targets (5):
- CLK2 (CDC like kinase 2): 8.0% of control activity at 1.00uM; 3.0% of control activity at 5.00uM
- IRAK1 (interleukin 1 receptor associated kinase 1): 14.0% of control activity at 1.00uM
- IRAK4 (interleukin 1 receptor associated kinase 4): 6.0% of control activity at 1.00uM; 3.0% of control activity at 5.00uM
- MAP3K11 (mitogen-activated protein kinase kinase kinase 11): 12.0% of control activity at 5.00uM
- MAP3K9 (mitogen-activated protein kinase kinase kinase 9): 15.0% of control activity at 5.00uM
